NGP
Homo sapiens, Enrichr library DepMap CRISPR GeneDependency CellLines 2023

Set type: genes whose CRISPR knockout reduces the fitness of a cancer cell line
Resource: https://depmap.org/

Genes (468):
AAAS AARS2 ACACB ADSS2 AK2 AKIRIN1 ANAPC13 ANKRD52 AP3S1 APC ARF1 ARPP19 ASCL1 ATIC ATP23 ATP5MC1 AURKAIP1 AVIL B3GNT4 BAP1 BBLN BCAS3 BCL7A BEST3 BET1
BRCA2 BRI3 C16orf86 C17orf58 C1D C8orf33 CA5A CACNB3 CACYBP CAD CALCB CAMKK2 CAMLG CARM1 CCDC12 CCDC43 CCDC6 CCDC62 CDK2AP1 CELF1 CENPF CENPP CENPX CEP131 CEP135
CEP43 CEPT1 CFAP251 CIAO2A CIT CLPB CNIH4 CNOT2 CNOT9 COA3 COA5 COA7 COG4 COQ2 COX10 COX11 COX18 COX4I1 COX5B COX6C CPAMD8 CS CSH2 CUL2 CYC1
CYP27B1 CYP2A13 DCTN1 DDN DDX1 DDX19A DHODH DHX30 DIABLO DICER1 DIP2B DLST DNAJB6 DPY30 DROSHA EARS2 EEF1AKMT3 EEFSEC EMC4 ENSA EPC2 EPOP EXOC8 F2 FAM229A
FAM50A FANCM FAR2 FARS2 FBLIM1 FBXO42 FOXN4 FOXO3 FPGS FURIN GADD45GIP1 GART GATB GATC GCN1 GET4 GFM1 GLI1 GOLGA2 GOLGA6B GOT2 GTPBP2 H2AC25 H2AC7 H2AC8
H2BC26 H3C1 HARS2 HAX1 HCAR1 HCAR3 HID1 HIGD2A HIP1R HNRNPA2B1 HNRNPR HPD HSD17B10 HSF1 HSPA14 HSPB9 HUS1 IDH3A IER3IP1 IGF1R IMMT IMPDH2 INHBE INTS10 IPO5
IPPK IRS2 ISL1 ITPK1 JMJD6 KAT7 KCNMB4 KDM2B KEAP1 KIF18B KIF2C KLHL11 KNTC1 KRAS KRTAP10-9 KRTAP4-3 LAMTOR4 LARS2 LDB1 LENG1 LENG8 LGALS9B LIMD2 LLPH LRP8
LRRC43 LRRC57 LSM12 LTN1 MAP1LC3B MAP3K11 MARCHF9 MATR3 MBD3 MBTD1 MBTPS2 MCMBP MDM2 MEAF6 MED10 MED15 MED19 METTL1 METTL15 METTL17 METTL23 MICOS10 MIEN1 MINDY2 MKLN1
MKRN1 MLX MMGT1 MMP17 MON2 MORN3 MPV17 MRM2 MRPL13 MRPL14 MRPL15 MRPL16 MRPL17 MRPL19 MRPL2 MRPL20 MRPL23 MRPL24 MRPL28 MRPL3 MRPL40 MRPL46 MRPL48 MRPL50 MRPL54
MRPL58 MRPS15 MRPS18B MRPS27 MRPS28 MRPS30 MRPS35 MRPS6 MSI1 MT2A MTHFD1 MTRFR MYBL2 MYCN MYT1 MZT2A NAA30 NAA38 NAGLU NAMPT NDE1 NDUFA2 NDUFA6 NDUFA8 NDUFB11
NDUFB4 NDUFB6 NDUFB8 NDUFC1 NDUFS2 NDUFS3 NFE2L3 NFRKB NME2 NOA1 NPEPPS NPHS1 NPL NR2C2AP NT5C NUTM2A NXT1 OASL OCLN OLFML3 OR10C1 OR1E2 OR2M7 OR2T2 OR2T27
OR4K1 OR4N2 OR7G2 OR9A2 P2RX4 P2RX7 PARL PARS2 PBX2 PCM1 PDCD5 PDHB PEF1 PGP PHF12 PIGH PIGY PIK3CA PITPNM2 PLEKHM1 POLG POLG2 POLH POLQ POT1
PPA2 PPL PPM1D PPM1G PPP6R3 PRDM10 PRDX2 PROCA1 PRODH2 PRORP PRPF39 PSMD9 PSMF1 PSPC1 PSTK PTP4A2 PUS1 PYM1 RAB13 RAC3 RARS2 RBM10 RBM33 RBSN RCOR2
REV1 REV3L REX1BD RHOF RILPL2 RIMBP3 RMI2 RMND5A RNF168 RNF207 RPIA RPUSD3 RPUSD4 RSAD1 RSRC2 RTN3 RTTN SCAF1 SCAND1 SCFD2 SCG5 SCO1 SCO2 SCRN2 SCYL1
SDF2L1 SDHAF2 SDHB SELENOH SEPHS2 SEPSECS SERINC4 SETD1B SETD5 SGPP1 SH3BP5L SIGLEC11 SINHCAF SLC16A1 SLC25A38 SLC25A51 SLC2A1 SLC30A9 SLC31A1 SLC35D1 SLC38A2 SLC4A7 SLIRP SLX9 SMARCA4
SMIM7 SNRNP48 SOWAHC SOX10 SOX11 SP2 SPIC SRRD SRRM2 STAG2 STAT5A STN1 STRC SUGP2 SUZ12 SYNCRIP SYT7 TADA2B TADA3 TAF5L TAFAZZIN TCERG1 TEDC2 TEFM TENT4B
TEPSIN THAP5 TLCD1 TMEM201 TMX2 TOX4 TRIM61 TRIM9 TRMT61B TRNAU1AP TSC22D2 TSFM TSLIG3B TSPAN31 TSPYL5 TTYH2 TUBA1A TUBB3 TUBB4B TUBG2 TWF1 TYRO3 UAP1 UBAP2L UBE2O
UBE2Q1 UBE2S UBE2Z UBR5 UCHL5 UCN UMPS UNC45A UQCC3 UQCR10 UQCRB USE1 USP18 UTP14A VAT1 VCF2 VEZF1 VKORC1L1 VPS37B VPS54 WARS2 WDR48 WDTC1 XRCC2 XTBD1
XYLT2 YPEL1 YPEL3 YTHDF2 ZACN ZBTB12 ZFAND5 ZFC3H1 ZFR ZMIZ1 ZMYND8 ZNF143 ZNF236 ZNF428 ZNF593 ZNF658 ZNHIT1 ZW10
